histone H2A acetyltransferase activity
Xenopus tropicalis, Gene Ontology annotations

Catalysis of the reaction: acetyl-CoA + histone H2A L-lysine = CoA + histone H2A N6-acetyl-L-lysine.

Identifier: GO:0043998
Synonyms: H2A histone acetylase activity; H2A histone acetyltransferase activity; H2A histone lysine N-acetyltransferase activity
Parent terms: is a histone acetyltransferase activity
Aspect: molecular function
Evidence codes: IBA biological aspect of ancestor; IEA electronic annotation; ISS sequence or structural similarity

Genes annotated directly (2):
- naa40 (N(alpha)-acetyltransferase 40, NatD catalytic subunit): enables, IEA; IBA
- ing3 (inhibitor of growth family member 3): contributes to, ISS
